GOMF_INSULIN_RECEPTOR_SUBSTRATE_BINDING
Homo sapiens, MSigDB 2026.2.Hs, GO molecular function

insulin receptor substrate binding

Exact source: GO:0043560

Members (13):
- GRB2 (growth factor receptor bound protein 2)
- IGF1R (insulin like growth factor 1 receptor)
- INSR (insulin receptor)
- INSRR (insulin receptor related receptor)
- JAK2 (Janus kinase 2)
- LONP1 (lon peptidase 1, mitochondrial)
- NUCLEOLIN (nucleolin multifunctional protein)
- PIK3CA (phosphatidylinositol-4,5-bisphosphate 3-kinase catalytic subunit alpha)
- PIK3CB (phosphatidylinositol-4,5-bisphosphate 3-kinase catalytic subunit beta)
- PIK3R1 (phosphoinositide-3-kinase regulatory subunit 1)
- PRKCD (protein kinase C delta)
- PRKCZ (protein kinase C zeta)
- ZNF592 (zinc finger protein 592)
